GOBP_NEURON_PROJECTION_RETRACTION
Mus musculus, MSigDB 2026.2.Mm, GO biological process

neuron projection retraction

Exact source: GO:0106028

Members (5):
- Diaph2 (diaphanous related formin 2)
- Ctnnd2 (catenin delta 2)
- Ephb2 (Eph receptor B2)
- Diaph1 (diaphanous related formin 1)
- Adcy10 (adenylate cyclase 10)
